Polyarthritis
Homo sapiens, DisGeNET, all sources

UMLS: C0162323
Class: Disease or Syndrome

Score 0.3 or more (5):
COPA, HP, ZFP36, CD69, COL2A1

Score 0.1 to 0.3 (15):
NOD2, CD247, CPT2, DMP1, HLA-DRB1, IL2RA, IL2RB, MEFV, ENPP1, PTPN2, STAT4, TNF, NLRP1, PTPN22, ANKRD55

Score below 0.1, mostly text-mined (45):
ACAN, RBM45, HLA-C, CRP, CRYGD, GPI, MBL2, RPS19, ALOX5, BRAF, CD40LG, LRBA, CDH11, VCAN, CTLA4, CTSK, DNASE2, ATN1, HK1, HLA-A, HLA-DQA1, HSPD1, IL1B, IL10, IL17A,
IRF5, LTA, MMP1, MMP3, MMP14, PDCD1, PSMA6, PTH, TNFRSF1B, TRAF1, SHOC2, PRORP, SMUG1, MBL3P, HSPA14, IL23A, RNPC3, CARD14, VTCN1, OR10A4
